Gene list: Estrogen signaling pathway(Homo sapiens)
Species: Homo sapiens
Database: Harmonizome dataset WikiPathways Pathways 2014
Link: http://www.wikipathways.org/instance/WP712_r78491
Set type: pathway

Genes (23):
- AKT1 (AKT serine/threonine kinase 1)
- BCL2 (BCL2 apoptosis regulator)
- BRAF (B-Raf proto-oncogene, serine/threonine kinase)
- CHUK (component of inhibitor of nuclear factor kappa B kinase complex)
- CREB1 (cAMP responsive element binding protein 1)
- ELK1 (ETS transcription factor ELK1)
- ESR1 (estrogen receptor 1)
- FOS (Fos proto-oncogene, AP-1 transcription factor subunit)
- GNAS (GNAS complex locus)
- GNB1 (G protein subunit beta 1)
- GNGT1 (G protein subunit gamma transducin 1)
- GPER1 (G protein-coupled estrogen receptor 1)
- IKBKB (inhibitor of nuclear factor kappa B kinase subunit beta)
- IKBKG (inhibitor of nuclear factor kappa B kinase regulatory subunit gamma)
- JUN (Jun proto-oncogene, AP-1 transcription factor subunit)
- MAP2K1 (mitogen-activated protein kinase kinase 1)
- MAPK1 (mitogen-activated protein kinase 1)
- MAPK14 (mitogen-activated protein kinase 14)
- MAPK9 (mitogen-activated protein kinase 9)
- NFKB1 (nuclear factor kappa B subunit 1)
- PIK3CA (phosphatidylinositol-4,5-bisphosphate 3-kinase catalytic subunit alpha)
- PRKACA (protein kinase cAMP-activated catalytic subunit alpha)
- SP1 (Sp1 transcription factor)
